Pyrrobutamine H1-Antihistamine Action
Rattus norvegicus, SMPDB, Enrichment Map gene sets

Identifier: SMP0062887
Note: members projected from human orthologs

Genes (7):
- Gnaq (G protein subunit alpha q)
- Gnb1 (G protein subunit beta 1)
- Hrh1 (histamine receptor H 1)
- Itpr1 (inositol 1,4,5-trisphosphate receptor, type 1)
- Nfkb1 (nuclear factor kappa B subunit 1)
- Plcb1 (phospholipase C beta 1)
- Prkcb (protein kinase C, beta)
